# brain cancer cell line

Organism: Homo sapiens
Source: Harmonizome dataset TISSUES Text-mining Tissue Protein Expression Evidence Scores
Set type: tissue
Association: protein-tissue associations from automated text-mining of biomedical literature
Measurement: association by text-mining

Genes (1177):
TP53, EGFR, AKT1, PTEN, CASP3, BAX, MMP2, MGMT, PROM1, P2RY2, CDKN1A, MET, TNFSF10, IL1B, PRKDC, ANXA5, TOP1, TACR1, MTOR, CASP9, P2RY6, CCND1, JUN, BCL2L1, MMP9,
DNMT3B, STAT3, CASP8, P2RY11, PPAN-P2RY11, CDKN2A, BIRC5, TNF, CDK4, VEGFA, TAC1, CDK2, IL6, GFAP, TP53TG5, TGFB1, FN1, HIF1A, NES, PLAU, H2AX, FASLG, FGF2, PARP1, DIABLO,
RASL10A, CRYAB, HGF, TNS1, CDKN1B, MDM2, MIR21, ADCY2, FBXO17, EGR1, COX8A, ATM, HDAC9, TGFB2, MCRIP2, HSP90AA1, SARS1, NFKBIA, P2RY1, IL13RA2, INS, SRC, PTN, P2RY14, CD44,
ZNF320, RAC1, NGF, F2R, XIAP, ATG5, PDGFB, E2F4, RAC3, SLC6A1, IL1A, ABCG2, SEMA6B, BECN1, LGI1, TMEM14A, RB1, HRAS, ATP10B, IDH1, CDK6, DNTT, ING4, ADAM17, TERT,
CDC25C, MIR184, TIMP2, SRSF1, FGF1, CHEK1, HPDL, CWC27, ADGRB1, IL13, TNC, IGF1, RPS6KB1, CXCL8, FPR1, TIMP1, GPR17, CASP7, GTF3C5, SPANXD, RSL1D1, FOS, IFNA1, FLT1, PFDN1,
PTPN11, CTSB, YEATS4, ACOT12, PITX1, CCNK, MYC, CHRNA1, MYOG, THBS1, CEP350, WNT2, PRKD2, NOTCH2NLA, APAF1, NOTCH2, PTPRZ1, MUC5B, P2RY4, ABCB1, HPD, PCDH18, ZSWIM5, CHI3L2, ST8SIA3,
DIS3L, SEBOX, BCL2, SPARC, MAP2, CUL9, RAD51, MIR221, PDCD4, IGF1R, ERBB2, IFNB1, ROS1, PTGS2, PI15, AGBL2, LRRFIP1, MXD3, NRP1, HRH1, BMI1, ITGAV, MIR145, RBL2, RFX1,
ABCC1, TUBG2, SMUG1, FOSB, CCNB1, RSU1, GLI1, MAP4, MMP1, LRRC4, SYF2, HIC1, LDLR, ZNF157, FOCAD, ABCC3, TFRC, PEA15, PTPRD, ILK, PTPN12, GJA1, BCL2L11, TFPI2, MYOD1,
KIF5B, PLXNA1, MAPK3, CCN3, SEMA3B, AIFM1, SKP2, LAMA4, ICAM1, CA9, HSPA4, GPR132, FURIN, PRKCH, CTSL, MARK4, GLB1, RPS6, CEP162, PDGFRB, SEC23IP, JAK2, CDK1, MBTPS1, TSPO,
STAT1, KAT5, USH2A, SHH, XRCC2, XRCC6, ARPP19, IGF2, PTCH1, MAPK8, CHRNA4, CDKN2B, CALM3, CALM2, TYRO3, CALM1, ATAD3A, SOX2, MIR222, TXLNA, SAMD3, PSMD1, P2RX1, ULK1, CSTB,
PPARA, GALC, NMB, TAT, NDRG1, ARF4, MDK, WEE1, NOTCH1, P2RX2, P2RX3, LGALS1, AURKA, GRP, MGAT3, GSTA4, CCR5, IGFBP7, CCN1, IDO1, SLC2A1, PIK3CA, GADD45A, EEF2K, PLA2G4A,
PPM1M, BIRC3, ESRRG, MAP1LC3B, RASAL2, SPHK1, MYCN, NTRK3, ING1, SQSTM1, BAD, PML, TNFRSF10C, IRS1, ADAM10, GSTA3, PDE4C, ST6GAL1, UBE2J1, H3-7, GSTA2, MARCKS, APOE, PHF3, PPM1D,
H3-3B, H3-3A, GSTA1, SFN, PLG, ZHX2, BIRC2, CD4, OVCA2, BCL2L12, MCL1, CTSS, PLK1, ULK3, ST6GAL2, PIKFYVE, CSF2, DNM2, RHBDD1, TACR3, DKK1, ERN1, PDGFRA, ST8SIA1, VCL,
EIF2AK3, ANKHD1, CAT, PCNA, ATG7, FGFR1, ACTG1, CRK, PBXIP1, ENO2, HLA-G, VCAM1, NDUFA13, IL4R, CARD6, BACE1, LIN54, IFIT1, STAG2, PLEKHA1, MAPT, CHI3L1, COQ8A, DES, ADGRB3,
MAGED4B, MAGED4, GDF15, CCL2, CASP6, AEBP1, MT2A, GSK3B, PCBP2, ANGPT2, FEN1, SRR, KNG1, MMP24, CHRM3, RAP2B, RAB1B, SYP, CAV1, PDGFA, CDH2, SAR1A, TK1, TGIF2LX, PPARG,
NTN4, FHL3, MELK, SP1, INPPL1, ARF3, PSMG1, TNFRSF10A, BLZF1, NTN3, SPAG1, TP73, CXADR, GRB2, LGI2, HLA-B, NGFR, BFAR, ADAM23, MMP7, PLPP3, DDX5, MMP3, DUSP11, EAPP,
OTX2, COL16A1, NECTIN3, PRNP, FOSL1, CNPY3, GCN1, NEO1, RECK, XBP1, PLK2, SEMA3G, SFRP4, MIR15B, BCAR1, RET, CDC42, XRCC5, MAPK9, ADGRB2, SETDB1, PPP1R12A, NF1, VCAN, KCNMA1,
CDK7, TF, IGFBP5, DNASE1L3, MT1E, CXCL3, MIR137, ALK, CARD17P, IFIT2, HK1, F3, IGHV3-30, GRPR, SSBP3, TFR2, INSR, SEPTIN7, NTF3, DNAH8, MSI1, ST3GAL3, WWOX, HMOX1, TPM1,
VRK2, TNFRSF10B, MX2, HGFAC, ETS1, CREBZF, CD177, BNIP3L, ADAR, SERPINE2, TCFL5, LRIG3, MOSPD3, SOD2, CD109, FAP, KIF23, NT5C2, HMCN1, SMO, AKT3, PDE4A, STIP1, RRM1, TBXA2R,
MAPK14, AURKB, DUSP5, DEDD, PSMB4, HHIP, EIF4EBP1, SCN3B, SPOCK3, ACTB, IQGAP1, SMC4, MMP28, CDK9, CCR3, NSMAF, HOXD10, LGI4, COL18A1, CHKA, GNA15, SIRPA, F2RL1, GNA12, NMBR,
GNA11, CKM, DAP3, MRPS7, COX6A1, PARP2, GHRH, NUCLEOLIN, PIAS3, PSEN1, ALDH1B1, SYNJ2, ADM, CTNNA1, GDNF, SAMD9, PHLPP1, NCAM1, KLK7, C9orf78, CNR1, ITGA11, KLK15, ZFX, PLEK,
S1PR2, PSMA5, CARD10, SC5D, EFL1, PNKP, STARD6, LGALS8, ERCC1, NAV3, SLC26A11, S100B, PTK2B, CCND2, ADAM28, GAPDH, ZFP36, FNTA, DOHH, MIR10B, GUCY1A1, ATF1, LHFPL5, SIM2, CREB1,
DNMT3A, CXCL10, FNDC3B, OSM, ELAVL1, SOX14, ASPM, AKR7A2, CSNK2A1, MT1A, ANXA2, ATP2A2, ARHGAP21, PDE4DIP, PTPRB, NPS, PRKN, AKT2, MMP14, LGI3, NF2, CKB, MRPL12, SPP1, PRPS1L1,
KIF14, FSCN2, GFPT2, GPR162, UGCG, RAD51B, SST, P2RX7, PTBP1, LIG4, IRF1, KDR, IDH2, P2RX4, NDUFV2, SCGB1D1, LIFR, MCRS1, IGFBP3, GUCY1B1, SEPHS1, LRP1B, MMP21, MSI2, RAD50,
HMGCS1, PRDX3, NT5E, ADGRE2, RAP1B, TUBG1, CCND3, CTNNA3, SEMA3D, HELZ, DHCR7, CYP4F22, GDI2, DCTN2, IFNL2, PCGF2, BDP1, NPC2, NPC1L1, ITGB5, SMPD3, TET3, NUMA1, HCN2, ENC1,
IFNL1, COL14A1, CAST, CCNG2, GNAS, FDPS, MBD1, CEMIP, HOXC11, SLC44A1, EMC10, UBE4A, SHC1, MKNK2, NPC1, SEMA3A, ALOX5, SMPD2, CH25H, TMSB10, AZU1, PIK3CD, IFNL3, CNMD, MIR17,
SDCBP, SPAST, EPHA5, SLC35B2, SAA4, CNTFR, MGAT5, USP9X, NOB1, UNC5A, UPP1, CPT1C, LRP8, PIK3CB, MMP11, METTL13, RNF2, HOXC6, IFNA2, PLD2, ZEB1, SLC29A2, ALOX12, ADORA3, FGF9,
TIGAR, DYNC1LI1, EFNA1, F11R, LIN7A, CD3D, L1CAM, CBX7, MIR130B, IL1RN, RECQL, MX1, MCM2, NEK6, ARHGDIA, SUV39H1, SAG, GCM1, SEMA3E, SLC29A1, TPM2, MYF5, ARNT, CDH1, CDK20,
SCD, FKBP1A, ERO1A, TRPC3, ERAP2, PLEKHF1, MTR, SLC44A2, CALU, PMEPA1, AGRP, GRM4, ADRA1D, PTHLH, ABCA1, PRMT1, C5AR1, GPR183, PHYH, DCK, CASP2, MAGEC1, API5, GPR39, STX8,
MARK3, DDB2, KIF11, ADK, LRP5, ICAM2, NKD2, USP18, GPR15, CUL5, RPL19, FUS, MMP19, C1S, ABCA8, CHRNE, ATF4, INPP4B, HBA1, P2RY12, HNF4A, DDX1, LASP1, MMP20, BRD4,
CDKN2D, HSF2, NMT1, PNP, RPL32, EEF2, AKR1A1, S100A10, PLAA, DGKZ, SLC29A4, CBL, CAPN2, LPAR4, ZFAT, OLIG2, MAP2K2, BAK1, ENTPD2, RPL10, QDPR, IL13RA1, NALF2, CSPG4, CACNA1S,
MYF6, TUB, CORO1C, PCNT, SMAD3, ADAM19, DAPK3, PLCB3, NGB, RGS2, EIF2S1, KIF4A, HNRNPF, CHST1, KCNN3, CTSA, SPINT1, ARF6, DMBT1, CCL13, DECR1, F10, STRADA, PYGB, PYGL,
PARP3, NFKBIE, PYGM, HSPA14, DCTN1, AIRE, PCDH10, RYR1, MCM4, MMP25, SMAD2, MYL2, HEPACAM, B3GAT1, PRSS3, NACA3P, SUCLG2, FANCC, LTA, TNIP1, BDKRB1, ACTC1, HTATIP2, S100A6, TXNL1,
MYBL2, TACR2, TPGS2, RHBG, MPG, CDON, XPC, EIF6, RAPSN, EP400, CADM3, CDK2AP1, MCAT, BDKRB2, RAPGEF3, FAXDC2, MEF2D, RAPGEF4, TYR, LAP3, ADAM9, FFAR4, MIR203A, NACA, SEPTIN3,
TEN1, ASH2L, FANCA, CYSLTR1, SULT1A1, HAAO, CNN1, ELAVL4, MOGS, C3AR1, CKMT1A, PDCL2, INPP5A, LIN9, GCSH, TRRAP, ATP2B1, DMPK, TCF12, SGCA, SORL1, ZFY, IFT122, CD79A, AK1,
TP53INP1, SLC38A5, CKMT2, S100A2, CA10, ARF5, PDE1A, BUB1B, MYLK, RHCG, SLC7A4, ELAVL2, VAV2, PDE4B, CLU, TOP2B, E2F1, MAPK7, MIRLET7D, RUVBL2, CRYZ, EWSR1, RGS3, RASSF1, CNTF,
MGAM, FOXG1, BLVRB, CKMT1B, TMPO, PTMS, GNS, TMEM132D, F5, FANCD2, HEXIM1, FOXO1, PTGDS, PTPRG, MORF4, ANKRD2, SPARCL1, TRDN, STC2, RAD21, APOA2, ICA1, EDNRB, GSR, AKR1B10,
GUSB, PINX1, SMC1A, FEZ1, ADAM12, IMPA1, EIF2AK4, POU3F4, HSP90B1, APOC3, DAGLA, C1R, GHSR, CYP2C8, HDAC4, CTCFL, KHDRBS3, GLI3, GRIN1, MIR25, LPAR2, CCRL2, ENPEP, MMP12, MAPK1,
NPY, ATP2A1, FGFR4, MIER1, RHAG, MLNR, TFAP2B, PLCG1, ACOT7, S1PR1, BMF, CCNDBP1, C1QB, PAX3, SERPINA3, CUX1, CYP4A11, ABCC4, HHAT, SLC7A5, PLA2G10, PDZD4, TPMT, PLA2G6, FFAR1,
PA2G4, SEMA3F, CIITA, DBT, TNFSF8, GRIA2, NRXN3, DAO, CD58, MCM3, SAA2, LAMC1, JAK1, PPT1, KLF8, ERCC4, PFKFB2, MT1F, AURKC, HBA2, ADORA2B, HMMR, HPGD, MCM8, ACD,
HSF1, LINS1, NKD1, TIAM1, LSP1, CEBPB, CCNH, GRIN3B, DDX21, RAP1A, NTN1, RAN, EDNRA, KYNU, SPATA21, INPP5D, MPIG6B, GRIK4, LRPAP1, WNK4, CUL4A, MIR214, DEK, PDCD5, AKAP13,
MYCL, IL2RG, FOXM1, CAV2, ADAM22, FZD9, OTX1, MC1R, IDE, SERPINA5, HNRNPC, MIR19A, PIK3C2A, MTA2, DLAT, IL1RAP, UGP2, LXN, NEDD9, CALCOCO2, KMO, ANXA7, ELN, CBR3, KHSRP,
AASDHPPT, DLD, PTBP2, KDM1A, INSM1, IGFBP4, SERPIND1, ARF1, ENDOG, RIGI, CIDEB, PRMT2, IRF2, FOXQ1, PLAUR, ADCY8, KLHL2, CCR8, MST1R, NME3, NME4, HEATR6, DAAM1, ASIC1, MEN1,
MIR185, BNIP3, EDN2, TYK2, FABP4, ERBB3, HBP1, GCLM, NCSTN, IL33R, FERMT2, SRGN, CD55, CXCR4, PTPRJ, EFNB3, TGS1, CBS, FCN3, GLS2, BRDT, BUB3, DNMT3L, TUBA1A, SERPINB1,
SRSF5, AMOT, HTR1B, PLXNA4, ALB, DMD, RHD, CYTH1, DCN, DAP, TBP, ID4, PFN4, GTF2I, WNT7A, HDAC8, SLC16A8, IRF9, GLUD1, ABCC2, SLC1A3, LOXL2, AHNAK, GLUL, ROCK1P1,
UTS2, STYK1, FCN2, GNRH2, MT1X, SLC46A1, EDN3, CIP2A, CD74, SLC16A1, PKD1, SCG5, ADGRG1, GNAQ, VEGFB, DAZL, ATF3, GLO1, PLA2G2A, MASP1, HNRNPAB, MLC1, CTNNB1, PKD1P6, BUB1,
NFKBIB, HSPA8, GRIN2D, OXA1L, FGD1, ESM1, USP2, MXI1, GML, NHS, FERMT1, SP100, BBS1, LGALS7, AXL, PDSS1, RNASE3, AREG, CFLAR, AKR1C3, MYEF2, MAP2K3, HMGB1, SLC7A11, CAV3,
SMPD1, SPTLC2
